# bis(5'-nucleosyl)-tetraphosphatase (symmetrical) activity

Organism: Homo sapiens
Source: Gene Ontology annotations
Aspect: molecular function
Evidence codes: TAS traceable author statement

Catalysis of the reaction: P(1),P(4)-bis(5'-adenosyl) tetraphosphate + H2O = 2 ADP + 2 H+.

Genes annotated directly (1):
- NUDT2 (nudix hydrolase 2): enables, TAS PMID:7487923

Identifier: GO:0008803
Parent terms: is a bis(5'-nucleosyl)-tetraphosphatase activity
